positive regulation of dendritic spine development
Sus scrofa, Gene Ontology annotations

Any process that increases the rate, frequency, or extent of dendritic spine development, the process whose specific outcome is the progression of the dendritic spine over time, from its formation to the mature structure.

Identifier: GO:0060999
Parent terms: is a positive regulation of developmental process; is a regulation of dendritic spine development
Regulates: positively regulates dendritic spine development
Child terms with annotated genes: positive regulation of dendritic spine morphogenesis (5)
Aspect: biological process
Evidence codes: IEA electronic annotation

Genes annotated directly: involved in, IEA (7):
C21orf91, NLGN1, DLG5, LLPH, FOXO6, PSEN1, NEURL1

Further genes annotated to more specific terms (5):
- GPRASP3 (G protein-coupled receptor associated sorting protein family member 3)
- PAFAH1B1 (platelet activating factor acetylhydrolase 1b regulatory subunit 1)
- CAPRIN1 (cell cycle associated protein 1)
- CAPRIN2 (caprin family member 2)
- CUX2 (cut like homeobox 2)
